Grhl3 (grainyhead like transcription factor 3)
Mus musculus, TransmiR v3, ChIP-seq

Level 1: binding at a predicted promoter (4):
mmu-mir-101c mmu-mir-702 mmu-mir-203b mmu-mir-6236

Level 2: binding at a promoter supported by high-throughput data (1):
mmu-mir-203
